# respiratory chain complex

Organism: Homo sapiens
Source: Gene Ontology annotations
Aspect: cellular component
Evidence codes: IBA biological aspect of ancestor; IDA direct assay; TAS traceable author statement

Any protein complex that is part of a respiratory chain.

Genes annotated directly (7):
- COX15 (cytochrome c oxidase assembly factor COX15): located in, TAS PMID:9878253
- NDUFA13 (NADH:ubiquinone oxidoreductase subunit A13): located in, IDA PMID:12611891
- NNT (nicotinamide nucleotide transhydrogenase): located in, TAS PMID:10673423
- SURF1 (SURF1 cytochrome c oxidase assembly factor): located in, TAS PMID:9843204
- UQCRB (ubiquinol-cytochrome c reductase binding protein): located in, TAS PMID:3056408
- UQCRC1 (ubiquinol-cytochrome c reductase core protein 1): located in, TAS PMID:8407948
- UQCRH (ubiquinol-cytochrome c reductase hinge protein): located in, TAS PMID:2826252

Genes annotated directly: part of, IBA (4):
COX7A1, COX7A2, COX7A2P2, STMP1

Further genes annotated to more specific terms (99):
NDUFA11, COX6B2, NDUFB10, MT-ND5, NDUFS7, ATP5PF, NDUFB1, COX7A2L, ATP5MC1, COX6A1, NDUFS4, MT-ND4L, SDHA, MT-ND1, NDUFA9, NDUFB4, COX8A, SDHD, BCS1L, ATP5ME, NDUFS6, NDUFA5, NDUFAF2, NDUFA2, COX8C,
NDUFB3, NDUFA6, NDUFB6, UQCRFS1P1, NDUFA3, COX6B1, MT-ND6, COX5B, ATP5MJ, NDUFAB1, NDUFB2, ATP5F1E, ATP5MF, NDUFS5, MT-CYB, COX4I1, CYC1, COX5A, SDHC, ATP5F1D, NDUFS2, NDUFV3, ATP5F1A, COX7B2, NDUFC1,
ATP5PB, MT-CO2, MT-ND4, ATP5MC3, SDHB, NDUFA7, ATP5PD, ATP5MGL, UQCR10, NDUFA1, ATP5F1B, NDUFV2, COX6A2, NDUFB8, NDUFB9, MT-ND3, COX4I2, ATP5MG, NDUFA12, NDUFC2-KCTD14, NDUFV1, COX7B, UQCR11, COX7C, NDUFS3,
NDUFS1, NDUFB5, NDUFS8, COX6C, ATP5MK, ATP5F1EP2, NDUFA8, ATP5F1C, ATP5MC2, NDUFB11, MT-ND2, NDUFC2, MT-ATP6, MT-ATP8, NDUFA10, MT-CO1, ATP5PO, UQCRFS1, COXFA4, MT-CO3, UQCRC2, UQCRQ, NDUFB7, UQCRHL

Identifier: GO:0098803
Synonyms: respirasome
Parent terms: is a protein-containing complex
Child terms with annotated genes: proton-transporting ATP synthase complex (21); respiratory chain complex I (46); respiratory chain complex II (succinate dehydrogenase) (4); respiratory chain complex III (13); respiratory chain complex IV (22)
